Organism: Aspergillus nidulans FGSC A4
Source: Gene Ontology annotations
Aspect: biological process
Evidence codes: IBA biological aspect of ancestor

Genes annotated directly (2):
- ANIA_00697 (uncharacterized protein): involved in, IBA
- ANIA_04615 (protein surG): involved in, IBA

Further genes annotated to more specific terms (6):
- ANIA_05592 (Rho family guanine nucleotide exchange factor CDC24)
- ANIA_06908 (FHA domain protein)
- ANIA_09467 (protein phosphatase 2A regulatory subunit RTS1)
- aspD (septin CDC10)
- bud4 (protein bud4)
- skpA (SCF ubiquitin ligase subunit skpA)

GO term: septin cytoskeleton organization
A process that is carried out at the cellular level which results in the assembly, arrangement of constituent parts, or disassembly of cytoskeletal structures comprising septin complexes and their associated proteins.
Identifier: GO:0032185
Synonyms: septin cytoskeleton organisation
Parent terms: is a cytoskeleton organization
Child terms with annotated genes: septin ring organization (6)
